GO term: regulation of calcium ion transport into cytosol
Species: Drosophila melanogaster
Database: Gene Ontology annotations
Description: Any process that modulates the rate of the directed movement of calcium ions into the cytosol of a cell. The cytosol is that part of the cytoplasm that does not contain membranous or particulate subcellular components.
Identifier: GO:0010522
Parent terms: is a regulation of cellular localization; is a regulation of biological quality; is a regulation of calcium ion transmembrane transport
Regulates: regulates calcium ion transport into cytosol
Child terms with annotated genes: positive regulation of calcium ion transport into cytosol (1)
Aspect: biological process
Evidence codes: IMP mutant phenotype

Genes annotated directly (1):
- Cnx99A (Calnexin 99A): involved in, IMP PMID:16423697

Further genes annotated to more specific terms (1):
cac
